Gene set: addiction
Species: Homo sapiens
Database: Harmonizome dataset GeneRIF Biological Term Annotations
Description: Disorders related to substance abuse, the side effects of a medication, or toxin exposure. (Experimental Factor Ontology, EFO_0003890)
Set type: biological term
Association: gene-biological term associations from literature-supported statements describing functions of genes
Measurement: association by literature curation

Genes (63):
- ADGRL3 (adhesion G protein-coupled receptor L3)
- ANKK1 (ankyrin repeat and kinase domain containing 1)
- AR (androgen receptor)
- ATF2 (activating transcription factor 2)
- BCL2 (BCL2 apoptosis regulator)
- BDNF (brain derived neurotrophic factor)
- BRAF (B-Raf proto-oncogene, serine/threonine kinase)
- CARTPT (CART prepropeptide)
- CDK5 (cyclin dependent kinase 5)
- CDKN1B (cyclin dependent kinase inhibitor 1B)
- CHRM2 (cholinergic receptor muscarinic 2)
- CHRNA3 (cholinergic receptor nicotinic alpha 3 subunit)
- CHRNA4 (cholinergic receptor nicotinic alpha 4 subunit)
- CHRNA5 (cholinergic receptor nicotinic alpha 5 subunit)
- CHRNB2 (cholinergic receptor nicotinic beta 2 subunit)
- CHRNB4 (cholinergic receptor nicotinic beta 4 subunit)
- CNR1 (cannabinoid receptor 1)
- CNTNAP2 (contactin associated protein 2)
- COMT (catechol-O-methyltransferase)
- CREB1 (cAMP responsive element binding protein 1)
- CREBBP (CREB binding lysine acetyltransferase)
- CRH (corticotropin releasing hormone)
- CTNNA2 (catenin alpha 2)
- DBH (dopamine beta-hydroxylase)
- DRD1 (dopamine receptor D1)
- DRD2 (dopamine receptor D2)
- DRD3 (dopamine receptor D3)
- DRD4 (dopamine receptor D4)
- EGFR (epidermal growth factor receptor)
- FADD (Fas associated via death domain)
- FKBP5 (FKBP prolyl isomerase 5)
- GABRA2 (gamma-aminobutyric acid type A receptor subunit alpha2)
- GDNF (glial cell derived neurotrophic factor)
- GRIN2A (glutamate ionotropic receptor NMDA type subunit 2A)
- GRK3 (G protein-coupled receptor kinase 3)
- HOMER1 (homer scaffold protein 1)
- HRH3 (histamine receptor H3)
- MC2R (melanocortin 2 receptor)
- MET (MET proto-oncogene, receptor tyrosine kinase)
- MIR181A1 (microRNA 181a-1)
- MITF (melanocyte inducing transcription factor)
- MST1R (macrophage stimulating 1 receptor)
- MYC (MYC proto-oncogene, bHLH transcription factor)
- NCK2 (NCK adaptor protein 2)
- NR3C1 (nuclear receptor subfamily 3 group C member 1)
- NRDC (nardilysin convertase)
- NTRK2 (neurotrophic receptor tyrosine kinase 2)
- OPRD1 (opioid receptor delta 1)
- OPRK1 (opioid receptor kappa 1)
- OPRL1 (opioid related nociceptin receptor 1)
- OPRM1 (opioid receptor mu 1)
- PDYN (prodynorphin)
- PER2 (period circadian regulator 2)
- PIK3CG (phosphatidylinositol-4,5-bisphosphate 3-kinase catalytic subunit gamma)
- PPP3CA (protein phosphatase 3 catalytic subunit alpha)
- PRKCE (protein kinase C epsilon)
- SLC6A3 (solute carrier family 6 member 3)
- TBK1 (TANK binding kinase 1)
- TFCP2 (transcription factor CP2)
- TPH1 (tryptophan hydroxylase 1)
- TUBA4A (tubulin alpha 4a)
- WLS (Wnt ligand secretion mediator)
- ZBP1 (Z-DNA binding protein 1)
